# LINC01946

Organism: Homo sapiens
Source: Enrichr library lncHUB lncRNA Co-Expression
Set type: genes whose expression correlates most with the named gene across public RNA-seq samples
Resource: https://amp.pharm.mssm.edu/lnchub/

Genes (100):
POLN, ZNF66, ZNG1E, LRP1B, OR52B6, DENND1B, ZNF562, GARIN6, INO80D, ULK4, C6orf163, KIAA0825, ZNF546, NBPF19, CBLL2, WDR27, OR6F1, STH, ZNF700, NKTR, USP17L2, DCDC1, MYSM1, AGAP5, OR8I2,
USP17L7, PROP1, RBM15, ZNF26, CEP295, ARID2, DNAH14, ZNF891, TAS2R4, RPAP2, ARL17A, ANKRD30A, OR51I2, ZNF782, OR14A2, ATAD2B, NOTCH2NLA, PRSS37, ANKAR, SPDYE21, TAS2R3, TRMT10B, ALMS1, HMBOX1, GABPB2,
ZNF586, RC3H1, ARL17B, POTED, LRRC37A3, LRRC37A2, C2orf92, ZNF460, CD160, NPIPB5, OR13G1, ANKRD36, CATSPER2, AFG2A, POU5F2, SPDYE9, PBOV1, SPDYE8, DUX4, ZNF587, ZBTB37, ZNF841, CCDC7, TTC6, SPATA31G1,
CLHC1, ZNF417, BRWD1, NPIPB8, ZNF121, ZNF852, ZNF43, ZNF814, ZBED6, LRRC37A, ATXN3, OR1L6, ANKRD36B, ZNF236, ADAM20, TAS2R13, CCDC66, NEK10, UBN2, ZNF141, ZNF587B, ZNF91, POTEC, SPDYE1, ZNF678
